Organism: Homo sapiens
Source: Human Phenotype Ontology gene annotations

Genes with this phenotype in their diseases (66):
- FLRT3 (fibronectin leucine rich transmembrane protein 3): hypogonadotropic hypogonadism 7 with or without anosmia (OMIM:146110, 1/1)
- CYP17A1 (cytochrome P450 family 17 subfamily A member 1): 46,XY difference of sex development due to isolated 17,20-lyase deficiency (ORPHA:90796, very frequent)
- FEZF1 (FEZ family zinc finger 1): hypogonadotropic hypogonadism 7 with or without anosmia (OMIM:146110, 1/1)
- MRPS22 (mitochondrial ribosomal protein S22): 46,XX gonadal dysgenesis (ORPHA:243, frequent)
- KCTD1 (potassium channel tetramerization domain containing 1): scalp-ear-nipple syndrome (OMIM:181270, 9/9)
- POLR3H (RNA polymerase III subunit H): 46,XX gonadal dysgenesis (ORPHA:243, frequent)
- KISS1R (KISS1 receptor): hypogonadotropic hypogonadism 7 with or without anosmia (OMIM:146110, 1/1)
- COL17A1 (collagen type XVII alpha 1 chain): Localized junctional epidermolysis bullosa (ORPHA:251393, frequent)
- SRY (sex determining region Y): 46,XY partial gonadal dysgenesis (ORPHA:251510, very frequent)
- VAMP7 (vesicle associated membrane protein 7): 46,XY partial gonadal dysgenesis (ORPHA:251510, very frequent)
- SEMA3A (semaphorin 3A): hypogonadotropic hypogonadism 7 with or without anosmia (OMIM:146110, 1/1)
- AR (androgen receptor): androgen insensitivity syndrome (OMIM:300068); Complete androgen insensitivity syndrome (ORPHA:99429, frequent)
- AXL (AXL receptor tyrosine kinase): hypogonadotropic hypogonadism 7 with or without anosmia (OMIM:146110, 1/1)
- HS6ST1 (heparan sulfate 6-O-sulfotransferase 1): hypogonadotropic hypogonadism 7 with or without anosmia (OMIM:146110, 1/1)
- TP63 (tumor protein p63): ectrodactyly, ectodermal dysplasia, and cleft lip-palate syndrome 3 (OMIM:604292)
- LHB (luteinizing hormone subunit beta): hypogonadotropic hypogonadism 23 with or without anosmia (OMIM:228300, 1/1)
- SRA1 (steroid receptor RNA activator 1): hypogonadotropic hypogonadism 7 with or without anosmia (OMIM:146110, 1/1)
- DUSP6 (dual specificity phosphatase 6): hypogonadotropic hypogonadism 7 with or without anosmia (OMIM:146110, 1/1)
- CYB5A (cytochrome b5 type A): 46,XY difference of sex development due to isolated 17,20-lyase deficiency (ORPHA:90796, very frequent)
- PPP2R3C (protein phosphatase 2 regulatory subunit B''gamma): gonadal dysgenesis, dysmorphic facies, retinal dystrophy, and myopathy (OMIM:618419, 1/4)
- FGF17 (fibroblast growth factor 17): hypogonadotropic hypogonadism 7 with or without anosmia (OMIM:146110, 1/1)
- BNC1 (basonuclin zinc finger protein 1): 46,XX gonadal dysgenesis (ORPHA:243, frequent)
- PROKR2 (prokineticin receptor 2): hypogonadotropic hypogonadism 7 with or without anosmia (OMIM:146110, 1/1)
- PROK2 (prokineticin 2): hypogonadotropic hypogonadism 7 with or without anosmia (OMIM:146110, 1/1)
- SPRY4 (sprouty RTK signaling antagonist 4): hypogonadotropic hypogonadism 7 with or without anosmia (OMIM:146110, 1/1)
- ORC6 (origin recognition complex subunit 6): Meier-Gorlin syndrome 3 (OMIM:613803)
- CCDC141 (coiled-coil domain containing 141): hypogonadotropic hypogonadism 7 with or without anosmia (OMIM:146110, 1/1)
- SOX9 (SRY-box transcription factor 9): 46,XY partial gonadal dysgenesis (ORPHA:251510, very frequent)
- DHX37 (DEAH-box helicase 37): 46,XY partial gonadal dysgenesis (ORPHA:251510, very frequent)
- PSMC3IP (PSMC3 interacting protein): 46,XX gonadal dysgenesis (ORPHA:243, frequent)
- FGF8 (fibroblast growth factor 8): hypogonadotropic hypogonadism 7 with or without anosmia (OMIM:146110, 1/1)
- APCDD1 (APC down-regulated 1): hypotrichosis 1 (OMIM:605389)
- NSMF (NMDA receptor synaptonuclear signaling and neuronal migration factor): hypogonadotropic hypogonadism 7 with or without anosmia (OMIM:146110, 1/1)
- WDR11 (WD repeat domain 11): hypogonadotropic hypogonadism 7 with or without anosmia (OMIM:146110, 1/1)
- FSHR (follicle stimulating hormone receptor): 46,XX gonadal dysgenesis (ORPHA:243, frequent)
- NR0B1 (nuclear receptor subfamily 0 group B member 1): X-linked adrenal hypoplasia congenita (ORPHA:95702, occasional); 46,XY partial gonadal dysgenesis (ORPHA:251510, very frequent)
- GNRH1 (gonadotropin releasing hormone 1): hypogonadotropic hypogonadism 7 with or without anosmia (OMIM:146110, 1/1)
- SOX10 (SRY-box transcription factor 10): hypogonadotropic hypogonadism 7 with or without anosmia (OMIM:146110, 1/1)
- SPIDR (scaffold protein involved in DNA repair): 46,XX gonadal dysgenesis (ORPHA:243, frequent)
- GJB6 (gap junction protein beta 6): Hidrotic ectodermal dysplasia (ORPHA:189, occasional)
- NUP107 (nucleoporin 107): 46,XX gonadal dysgenesis (ORPHA:243, frequent)
- TACR3 (tachykinin receptor 3): hypogonadotropic hypogonadism 7 with or without anosmia (OMIM:146110, 1/1)
- MDM2 (MDM2 proto-oncogene): lessel-kubisch syndrome (OMIM:618681, 1/1)
- CHD7 (chromodomain helicase DNA binding protein 7): hypogonadotropic hypogonadism 7 with or without anosmia (OMIM:146110, 1/1)
- FGFR1 (fibroblast growth factor receptor 1): hypogonadotropic hypogonadism 7 with or without anosmia (OMIM:146110, 1/1)
- NR5A1 (nuclear receptor subfamily 5 group A member 1): 46,XX gonadal dysgenesis (ORPHA:243, frequent); 46,XY partial gonadal dysgenesis (ORPHA:251510, very frequent)
- SEMA3E (semaphorin 3E): hypogonadotropic hypogonadism 7 with or without anosmia (OMIM:146110, 1/1)
- WWOX (WW domain containing oxidoreductase): 46,XY partial gonadal dysgenesis (ORPHA:251510, very frequent)
- GNRHR (gonadotropin releasing hormone receptor): hypogonadotropic hypogonadism 7 with or without anosmia (OMIM:146110, 1/1)
- RPL21 (ribosomal protein L21): hypotrichosis 12 (OMIM:615885, 10/12)
- FIGLA (folliculogenesis specific bHLH transcription factor): 46,XX gonadal dysgenesis (ORPHA:243, frequent)
- ITGB4 (integrin subunit beta 4): Localized junctional epidermolysis bullosa (ORPHA:251393, frequent)
- LSS (lanosterol synthase): hypotrichosis 14 (OMIM:618275, 4/6)
- BMP15 (bone morphogenetic protein 15): 46,XX gonadal dysgenesis (ORPHA:243, frequent)
- ZSWIM7 (zinc finger SWIM-type containing 7): 46,XX gonadal dysgenesis (ORPHA:243, frequent)
- ZFPM2 (zinc finger protein, FOG family member 2): 46,XY partial gonadal dysgenesis (ORPHA:251510, very frequent)
- GATA4 (GATA binding protein 4): 46,XY partial gonadal dysgenesis (ORPHA:251510, very frequent)
- HLA-DRA (major histocompatibility complex, class II, DR alpha): Graham Little-Piccardi-Lassueur syndrome (ORPHA:505, very frequent)
- ANOS1 (anosmin 1): hypogonadotropic hypogonadism 1 with or without anosmia (OMIM:308700); hypogonadotropic hypogonadism 7 with or without anosmia (OMIM:146110, 1/1)
- KISS1 (KiSS-1 metastasis suppressor): hypogonadotropic hypogonadism 7 with or without anosmia (OMIM:146110, 1/1)
- MSH4 (mutS homolog 4): 46,XX gonadal dysgenesis (ORPHA:243, frequent)
- FSHB (follicle stimulating hormone subunit beta): Isolated follicle stimulating hormone deficiency (ORPHA:52901, very frequent)
- TAC3 (tachykinin precursor 3): hypogonadotropic hypogonadism 7 with or without anosmia (OMIM:146110, 1/1)
- FOXL2 (forkhead box L2): blepharophimosis, ptosis, and epicanthus inversus syndrome (OMIM:110100)
- MAP3K1 (mitogen-activated protein kinase kinase kinase 1): 46,XY partial gonadal dysgenesis (ORPHA:251510, very frequent)
- WT1 (WT1 transcription factor): 46,XY partial gonadal dysgenesis (ORPHA:251510, very frequent)

Phenotype: Sparse pubic hair
Reduced number or density of pubic hair.
Identifier: HP:0002225
Synonyms: Decreased sexual hair; sparse to absent pubic hair
Parent terms: is a Sparse hair; is a Abnormality of the pubic hair
